hyperthreoninuria
Mus musculus, Mouse Genome Informatics, Mammalian Phenotype annotations of single-gene genotypes

excretion of excessive amounts of threonine in the urine

Identifier: MP:0020406
Synonyms: increased urinary threonine; increased urine threonine level
Parent terms: is a aminoaciduria; is a increased threonine level

Genes whose perturbation gives this phenotype (2):
- Clcn5 (chloride channel, voltage-sensitive 5): Clcn5<tm1Gug>/Y PMID:11115837
- Slc6a19 (solute carrier family 6 (neurotransmitter transporter), member 19): Slc6a19<tm1Dgen>/Slc6a19<tm1Dgen> PMID:21636576
